microRNA set: CTNNA1
Species: Homo sapiens
Database: miEAA, NPInter mature

microRNAs (110):
hsa-miR-103a-2-5p, hsa-miR-1179, hsa-miR-1225-3p, hsa-miR-1229-3p, hsa-miR-124-3p, hsa-miR-1244, hsa-miR-1246, hsa-miR-125b-2-3p, hsa-miR-1269a, hsa-miR-1272, hsa-miR-129-2-3p, hsa-miR-1290, hsa-miR-130a-3p, hsa-miR-130b-3p, hsa-miR-1322, hsa-miR-135a-5p, hsa-miR-135b-3p, hsa-miR-140-3p, hsa-miR-141-3p, hsa-miR-142-3p, hsa-miR-1468-5p, hsa-miR-148a-3p, hsa-miR-154-3p, hsa-miR-181a-3p, hsa-miR-181b-5p,
hsa-miR-181c-3p, hsa-miR-181d-5p, hsa-miR-190a-5p, hsa-miR-190b-5p, hsa-miR-197-3p, hsa-miR-205-3p, hsa-miR-2052, hsa-miR-2114-3p, hsa-miR-223-3p, hsa-miR-23a-3p, hsa-miR-23b-3p, hsa-miR-25-3p, hsa-miR-28-3p, hsa-miR-29a-3p, hsa-miR-29b-2-5p, hsa-miR-301a-3p, hsa-miR-301b-3p, hsa-miR-3115, hsa-miR-3116, hsa-miR-3119, hsa-miR-3121-3p, hsa-miR-3122, hsa-miR-3130-3p, hsa-miR-3132, hsa-miR-3143,
hsa-miR-3145-3p, hsa-miR-3163, hsa-miR-3164, hsa-miR-3171, hsa-miR-3183, hsa-miR-32-3p, hsa-miR-3201, hsa-miR-330-3p, hsa-miR-331-3p, hsa-miR-346, hsa-miR-363-5p, hsa-miR-365a-3p, hsa-miR-3666, hsa-miR-367-3p, hsa-miR-376a-3p, hsa-miR-376b-3p, hsa-miR-378c, hsa-miR-379-3p, hsa-miR-380-3p, hsa-miR-382-3p, hsa-miR-409-3p, hsa-miR-411-3p, hsa-miR-412-3p, hsa-miR-425-3p, hsa-miR-4262,
hsa-miR-4272, hsa-miR-4280, hsa-miR-4282, hsa-miR-4288, hsa-miR-4295, hsa-miR-4297, hsa-miR-4310, hsa-miR-433-3p, hsa-miR-452-3p, hsa-miR-454-3p, hsa-miR-494-3p, hsa-miR-501-3p, hsa-miR-502-3p, hsa-miR-509-3p, hsa-miR-513a-3p, hsa-miR-532-3p, hsa-miR-543, hsa-miR-548c-3p, hsa-miR-548q, hsa-miR-548x-3p, hsa-miR-561-3p, hsa-miR-570-3p, hsa-miR-576-3p, hsa-miR-607, hsa-miR-615-3p,
hsa-miR-632, hsa-miR-647, hsa-miR-664a-3p, hsa-miR-744-3p, hsa-miR-767-3p, hsa-miR-769-3p, hsa-miR-876-3p, hsa-miR-92a-1-5p, hsa-miR-92b-3p, hsa-miR-934
